Organism: Homo sapiens
Source: Harmonizome dataset COMPARTMENTS Text-mining Protein Localization Evidence Scores
Set type: cellular component
Association: protein-cellular component associations from automated text-mining of biomedical literature
Measurement: association by text-mining

Genes (226):
HLA-B CD4 KLRA1P CD86 CD80 HLA-A B2M KLRK1 CD40 ICAM1 TAPBP LILRP1 LILRB1 HLA-E MICA CD1D DHDH KLRD1 KLRC1 ERAP1 LILRB2 PACS1 HLA-G HLA-DPB1 HLA-C
IFNA1 USH2A CD83 LILRA6 CIITA HCG4P11 HLA-F CD1C NCR1 CS CD40LG CD276 CD69 CD58 CSF2 PRF1 HFE CCR7 GZMB ITGAM RAE1 CD44 PMEL TLR4 FOXP3
TLR2 ZBTB7B MYL1 MEX3C TNF ARF6 MICB TLR9 FGF6 CALR PSMB10 EDA TRAC KLRB1 TFRC KLRF1 KIR2DL1 LILRA5 KIR3DL1 STAT1 MYD88 IL1B CD1B HSP90B1 ABCB9
IRF1 CD48 TMEM129 UBE2J1 MYBPC1 LAMP1 IL2 CD247 DERL1 TYROBP CDR1 NCAM1 CDR2 KIR3DL2 TAP2 PLA2G4E MRC1 STT3B IGF1 SPATA19 HSPA4 HLA-DRB1 LCK CD300C NLRC5
CANX SIRPA VCAM1 UBASH3A CXCL10 MARCHF4 HCK ITGAL PACS2 MYF6 PAK2 IDO1 IL15 TIGIT CD59 UBE2J2 TGFB1 PSMB8 IFNG TSPO DNAH8 LILRA1 PRKN TLR3 SYVN1
LY75 ST3GAL1 NKG7 CYTH3 KCNT1 RAG1 CD34 ULBP1 IL2RA CD1E GZMA OSTC IL6 CTLA4 CEACAM5 IFNB1 FURIN BSG FASLG KIR2DL2 DPPA5 FCGRT MARCHF9 NECTIN3 RAG2
OASL IFNAR2 MLANA DDX1 NLRP10 IFIT5 DNAJC1 SERPINA5 IL17F NCCRP1 BATF3 ICAM2 CD68 IL10 CTAG2 LAG3 BAGE2 TIPARP TNFSF10 CD8A TLR7 BAG5 MCOLN2 MAGEA3 MSTN
WARS1 CXCL9 PARP9 GAS7 HLX IL17RA IL23R GJB6 MX1 MT1E COX5B CD74 MOG MAGEC1 CD5 CLEC9A MCM8 THY1 HADH NLRP4 RFX5 SLC43A2 SKIL PDPN HLA-DQB3
MRAP CD55 RIGI ESX1 HLA-DRB5 CEACAM1 SRSF1 LTA CD19 PFKM FMNL2 ULBP3 HLA-DRB4 SLAMF6 GAPDH HLA-DMA CD81 JAK3 CD209 SELE XCL1 ICAM3 AIF1 PI3 STAT6
CD300A

Gene set: mhc class i protein complex
A transmembrane protein complex composed of a MHC class I alpha chain and an invariant beta2-microglobin chain, and with or without a bound peptide antigen. Class I here refers to classical class I molecules. (Gene Ontology, GO_0042612)
